Organism: Arabidopsis thaliana
Source: Gene Ontology annotations
Aspect: biological process
Evidence codes: IBA biological aspect of ancestor; IEA electronic annotation; IMP mutant phenotype; ISS sequence or structural similarity

Genes annotated directly (8):
- DCP5 (decapping 5): acts upstream of or within, IMP PMID:19855049
- DCP5-L (decapping 5-like protein): involved in, ISS
- DRT112 (Cupredoxin superfamily protein): acts upstream of or within, IMP PMID:19403731
- GBF6 (G-box binding factor 6): acts upstream of or within, IMP PMID:19403731
- HB-1: acts upstream of or within, IMP PMID:28956754
- MS5 (Tetratricopeptide repeat (TPR)-like superfamily protein): involved in, IMP PMID:35926014; IBA
- PHYA (phytochrome A): acts upstream of or within, IMP PMID:22232680
- ZFN1 (zinc finger protein 1): acts upstream of or within, IMP PMID:22232680

Genes annotated directly: involved in, IEA (6):
- AT1G02080 (transcription regulator)
- AT3G58110 (uncharacterized protein)
- AT5G42950 (GYF domain-containing protein)
- EIF3E
- ILP1
- SVP (K-box region and MADS-box transcription factor family protein)

Genes annotated directly: involved in, IBA (13):
AT3G61240, AT3G07110, RH8, AT5G48760, AT5G44330, AT1G79090, AT3G20390, emb1473, AT4G13170, AT4G14990, AT3G22270, AT2G45810, AT3G24830

Further genes annotated to more specific terms (11):
- AGO1 (Stabilizer of iron transporter SufD / Polynucleotidyl transferase)
- AGO7 (Argonaute family protein)
- AT3G49100 (Signal recognition particle, SRP9/SRP14 subunit)
- AT5G02160 (uncharacterized protein)
- ATARCA (Transducin/WD40 repeat-like superfamily protein)
- DCL2 (dicer-like 2)
- RACK1B_AT (receptor for activated C kinase 1B)
- RACK1C_AT (receptor for activated C kinase 1C)
- RDR6 (RNA-dependent RNA polymerase 6)
- SGS3 (XS domain-containing protein / XS zinc finger domain-containing protein-like protein)
- SUO (protein SUO)

GO term: negative regulation of translation
Any process that stops, prevents, or reduces the frequency, rate or extent of the chemical reactions and pathways resulting in the formation of proteins by the translation of mRNA or circRNA.
Identifier: GO:0017148
Synonyms: down regulation of protein biosynthetic process; down-regulation of protein biosynthetic process; downregulation of protein biosynthetic process; negative regulation of protein anabolism; negative regulation of protein biosynthesis; negative regulation of protein biosynthetic process
Parent terms: is a regulation of translation; is a negative regulation of gene expression; is a negative regulation of protein metabolic process
Regulates: negatively regulates translation
Child terms with annotated genes: negative regulation of translation in response to stress (2); miRNA-mediated gene silencing by inhibition of translation (4); negative regulation of translational elongation (5); siRNA-mediated gene silencing by inhibition of translation (3); negative regulation of cytoplasmic translation (1)
